Organism: Xenopus tropicalis
Source: Gene Ontology annotations
Aspect: molecular function
Evidence codes: IBA biological aspect of ancestor; IEA electronic annotation; ISS sequence or structural similarity

Genes annotated directly (7):
- gnmt (glycine N-methyltransferase): enables, IBA
- pcif1 (phosphorylated CTD interacting factor 1): enables, IEA
- prmt1 (protein arginine methyltransferase 1): enables, ISS
- samtor (S-adenosylmethionine sensor upstream of mTORC1): enables, ISS
- tfb1m (transcription factor B1, mitochondrial): enables, ISS; IEA
- tsr3 (TSR3, 20S rRNA accumulation, homolog (S. cerevisiae)): enables, IEA
- zcchc4 (zinc finger CCHC-type containing 4): enables, ISS

Shown not to apply (1):
- mettl14 (methyltransferase 14, N6-adenosine-methyltransferase non-catalytic subunit): enables, ISS

GO term: S-adenosyl-L-methionine binding
Binding to S-adenosyl-L-methionine.
Identifier: GO:1904047
Parent terms: is a cation binding; is a sulfur compound binding
